Organism: Homo sapiens
Source: DSigDB
Evidence: text mining of abstracts

Genes named with it (11):
- DECR1 (2,4-dienoyl-CoA reductase 1): PMID 22841742, 21736643, 22740702, 20628759, 20851994, 24521879
- DDR2 (discoidin domain receptor tyrosine kinase 2): PMID 24405865, 24456572, 22773791, 24132392, 24132392
- ATP8A2 (ATPase phospholipid transporting 8A2): PMID 22931930, 24566472, 21904056, 22321318, 22496288, 21563313
- NLK (nemo like kinase): PMID 20628759, 20628759, 24096428, 21315380, 22492233
- WDTC1 (WD and tetratricopeptide repeats 1): PMID 22321318, 24464460, 21315380, 23233856, 19957089, 24405865
- CFB (complement factor B): PMID 24117476, 23913622, 24146894, 20673213, 24521879
- HAVCR1 (hepatitis A virus cellular receptor 1): PMID 22120738, 22342510, 20404491, 23973283, 24318986, 22931930
- HK1 (hexokinase 1): PMID 21269272, 22543501, 22931930, 24070897, 22471501, 21651995
- GAPDH (glyceraldehyde-3-phosphate dehydrogenase): PMID 24412436, 22851448, 23988223, 21062461, 22903596, 21913943
- NDUFA5 (NADH:ubiquinone oxidoreductase subunit A5): PMID 24566472, 21138769, 22496288, 20645869, 22504802, 24018665
- RGS6 (regulator of G protein signaling 6): PMID 21409597, 22176759, 22543501, 24209886, 21206028, 20592814

Compound: 3-phosphoglyceraldehyde
